GO term: behavioral response to pain
Species: Bos taurus
Database: Gene Ontology annotations
Description: Any process that results in a change in the behavior of an organism as a result of a pain stimulus. Pain stimuli cause activation of nociceptors, peripheral receptors for pain, include receptors which are sensitive to painful mechanical stimuli, extreme heat or cold, and chemical stimuli.
Identifier: GO:0048266
Synonyms: behavioural response to pain
Parent terms: is a behavior; is a response to pain
Child terms with annotated genes: behavioral response to chemical pain (1)
Aspect: biological process
Evidence codes: IBA biological aspect of ancestor; IEA electronic annotation; ISS sequence or structural similarity

Genes annotated directly (3):
- THBS1 (thrombospondin 1): involved in, ISS
- THBS4 (thrombospondin 4): involved in, ISS
- LPAR5 (lysophosphatidic acid receptor 5): involved in, IBA

Genes annotated directly: involved in, IEA (6):
- SLC45A4 (solute carrier family 45 member 4)
- SCN10A (sodium voltage-gated channel alpha subunit 10)
- SCN11A (sodium voltage-gated channel alpha subunit 11)
- MTOR (mechanistic target of rapamycin kinase)
- AKT1 (AKT serine/threonine kinase 1)
- SCN2A (sodium voltage-gated channel alpha subunit 2)
